Disease: Fanconi anemia complementation group L
Species: Danio rerio
Database: Alliance of Genome Resources disease annotations
Description: A Fanconi anemia that has material basis in homozygous or compound heterozygous mutation in the PHF9 gene on chromosome 2p16.
Identifier: DOID:0111082
Synonyms: FANCL; FANCL-RELATED CONDITION
Parent terms: is a autosomal recessive disease; is a Fanconi anemia
Evidence codes: IEA electronic annotation

Associated genes (1):
- fancl (FA complementation group L): implicated via orthology, IEA based on FANCL (Hsa)
